# Human papillomavirus type 81 E1 protein (gene: E1)

Organism: Homo sapiens
Source: Enrichr library Virus-Host PPI P-HIPSTer 2020
Set type: human proteins that interact, or are predicted to interact, with a virus or viral protein
Resource: http://phipster.org/

Genes (17):
- APP (amyloid beta precursor protein)
- ATM (ATM serine/threonine kinase)
- BRCA1 (BRCA1 DNA repair associated)
- CD8A (CD8 subunit alpha)
- ELAVL1 (ELAV like RNA binding protein 1)
- GRB2 (growth factor receptor bound protein 2)
- MDM2 (MDM2 proto-oncogene)
- NPM1 (nucleophosmin 1)
- RBM14 (RNA binding motif protein 14)
- SRC (SRC proto-oncogene, non-receptor tyrosine kinase)
- STAT1 (signal transducer and activator of transcription 1)
- STAT3 (signal transducer and activator of transcription 3)
- TAP2 (transporter 2, ATP binding cassette subfamily B member)
- TERF1 (telomeric repeat binding factor 1)
- TERF2 (telomeric repeat binding factor 2)
- TK1 (thymidine kinase 1)
- VCP (valosin containing protein)
